# MPS3

Organism: Saccharomyces cerevisiae
Source: YeastEnrichr library PPI Hubs BioGRID 2018
Set type: interaction partners of the named gene

Genes (70):
CTF19 SPC42 HOB2 NDC1 NIP100 ISW1 NNF2 KTR5 TSC11 WHI3 IKS1 EBP2 DFM1 RAD24 SSK2 MLP2 CDC3 SIR4 HDA2 RRS1 JEM1 FATE1 SEC20 SPC72 HMS2
SNF7 NDJ1 MGE1 MYO1 MPS2 YDR476C UBA4 MPD1 CCR4 CSA1 RPG1 MPS3 CSM4 NAM7 ELG1 BNR1 TYE7 GZF3 ECO1 SPC97 SPC105 HTZ1 EST1 KAR2 NIP1
SPC24 RLF2 RPT5 BDF1 CDC31 NBP1 PIS1 SAP1 SMY1 ZIP1 HEK2 CDC5 CTF18 RFC2 DAL80 KTR7 STB2 STE50 ERP3 SGO1
